Organism: Homo sapiens
Source: Harmonizome dataset DisGeNET Gene-Disease Associations
Set type: disease
Association: gene-disease associations curated from genetic association studies
Measurement: genetic association by data aggregation from genome-wide association and other genetic association studies

Genes (14):
- IL17A (interleukin 17A)
- NCF2 (neutrophil cytosolic factor 2)
- NOD2 (nucleotide binding oligomerization domain containing 2)
- NCF1 (neutrophil cytosolic factor 1)
- CYBA (cytochrome b-245 alpha chain)
- HLA-DPB1 (major histocompatibility complex, class II, DP beta 1)
- HLA-DPA1 (major histocompatibility complex, class II, DP alpha 1)
- CYBB (cytochrome b-245 beta chain)
- SMUG1 (single-strand-selective monofunctional uracil-DNA glycosylase 1)
- PRTN3 (proteinase 3)
- TNF (tumor necrosis factor)
- CTLA4 (cytotoxic T-lymphocyte associated protein 4)
- PTPN22 (protein tyrosine phosphatase non-receptor type 22)
- BTNL2 (butyrophilin like 2)

Set: Granulomatosis
Formation of multiple granulomas, i.e., localized nodular foci inflammation. (Human Phenotype Ontology, HP_0002955)
Link: https://www.disgenet.org/browser/0/1/0/C0521173
